Gene-disease associations from all sources, text mining included, DisGeNET
Organism: Homo sapiens

Nonmedullary thyroid carcinoma, with or without cell oxyphilia: ABCB1, TBC1D9
Nonneurogenic neurogenic bladder dysfunction: HPSE2
Nonobstructive cardiomyopathy: TSFM
Nonobstructive chronic pyelonephritis NOS: FAN1
Nonocclusive Mesenteric Ischemia: F2, F5, GOT2
Nonorganic Insomnia: ADORA2A, GABRB3, LMX1B, MEIS1
Nonorganic Sleep Wake Cycle Disorders: AANAT, CRY1, NFIL3, RORC, BHLHE40
Nonossified fifth metatarsal: FLNA
Nonpigmented nevus: KIT
Nonprogressive encephalopathy: KYNU
Nonprogressive muscular atrophy: TRPV4
Nonprogressive restrictive external ophthalmoplegia: TUBB3
Nonprogressive visual loss: NBAS
Nonprogressive/congenital: CACNA1A, ITPR1, ZNF592
Nonrheumatic aortic (valve) stenosis: IL1A, IL1B, SPP1, ST2, IL33
Nonruptured cerebral aneurysm: EMD, GCY
Nonruptured congenital cerebral aneurysm: PDCD10, CCM2
Nonspecific abdominal pain: CRP
Nonsyndromic Holoprosencephaly: ZIC2, IL10, SIX3, TGIF1
Nonsyndromic cleft lip with or without cleft palate: ARHGAP29
Nonsyndromic sensorineural hearing loss: PRPS1
Nontraumatic subarachnoid hemorrhage, unspecified: APOE, NPY, ZMYM2
Nonverbal learning disorder: TRRAP
Noonan Syndrome 2: LZTR1, IFNA1, IFNA13, BANF1
Noonan Syndrome 4: SOS1, LZTR1
Noonan Syndrome 5: RAF1
Noonan Syndrome 6: NRAS, IFNB1, IRF3
Nor98: PRNP
Normal bowel habits: CBLIF
Normal interictal EEG: SCN2A, SCN8A, DEAF1, PRRT2
Normal kidneys: NEK1, CEP290, ARL13B
Normal motor development: XRCC4
Normal serum phytanic and pristanic acid: ABHD12
Normocytic hypoplastic anemia: MVK
Normocytic normochromic anemia: EPO, TREX1
Normokalemic Periodic Paralysis: SCN4A, CACNA1S
Normokalemic Periodic Paralysis, Potassium-Sensitive: SCN4A
Northern epilepsy syndrome: CLN8, NCL, CLN5, CSTB, DLGAP2
Nose Neoplasms: MMP2, DMBT1, STK11
Novel influenza A/H1N1: MARCHF1
